Compound: AMUVATINIB
Species: Homo sapiens
Database: DGIdb

Targets (7):
- FLT3 (fms related receptor tyrosine kinase 3): inhibitor; ChEMBL, MyCancerGenome, TALC, TdgClinicalTrial
- KIT (KIT proto-oncogene, receptor tyrosine kinase): inhibitor; ChEMBL, MyCancerGenome, TALC, TTD, TdgClinicalTrial
- MET (MET proto-oncogene, receptor tyrosine kinase): inhibitor; ChEMBL, MyCancerGenome, TALC, TdgClinicalTrial
- PDGFRA (platelet derived growth factor receptor alpha): inhibitor; ChEMBL, MyCancerGenome, TTD, TdgClinicalTrial
- PDGFRB (platelet derived growth factor receptor beta): inhibitor; TALC, TdgClinicalTrial
- RAD51 (RAD51 recombinase): inhibitor; TALC, TdgClinicalTrial
- RET (ret proto-oncogene): inhibitor; MyCancerGenome, TALC, TdgClinicalTrial
